bufalin
Homo sapiens, Harmonizome dataset GeneRIF Biological Term Annotations

A 14beta-hydroxy steroid that is bufan-20,22-dienolide having hydroxy substituents at the 5beta- and 14beta-positions. It has been isolated from the skin of the toad Bufo bufo. (Chemical Entities of Biological Interest Ontology, CHEBI_517248)

Set type: biological term
Association: gene-biological term associations from literature-supported statements describing functions of genes
Measurement: association by literature curation

Genes (8):
ATP1A3, BCL2, MIR181A1, NCOA3, MIR497, SRC, BIRC5, DIABLO
